GO term: telomeric loop disassembly
Species: Homo sapiens
Database: Gene Ontology annotations
Description: The telomere maintenance process in which telomeric loops are disassembled to permit efficient telomere replication.
Identifier: GO:0090657
Synonyms: T loop disassembly; t-loop disassembly
Parent terms: is a telomere maintenance
Child terms with annotated genes: telomeric D-loop disassembly (8)
Aspect: biological process
Evidence codes: IBA biological aspect of ancestor; IEA electronic annotation; IMP mutant phenotype; ISS sequence or structural similarity; TAS traceable author statement

Genes annotated directly (2):
- RTEL1 (regulator of telomere elongation helicase 1): involved in, IMP (negatively regulates t-circle formation) PMID:25620558; ISS; IBA; IEA
- XRCC3 (X-ray repair cross complementing 3): involved in, TAS PMID:27918544

Further genes annotated to more specific terms (8):
- TERF1 (telomeric repeat binding factor 1)
- SLX1A (structure-specific endonuclease subunit SLX1A)
- WRN (WRN RecQ like helicase)
- TERF2 (telomeric repeat binding factor 2)
- RECQL4 (RecQ like helicase 4)
- BLM (BLM RecQ like helicase)
- POT1 (protection of telomeres 1)
- SLX4 (SLX4 structure-specific endonuclease subunit)
